# mitochondrial protein processing (GO:0034982)

Organism: Mus musculus
Source: miEAA, GO Annotations indirect mature

microRNAs (24):
mmu-miR-129-1-3p, mmu-miR-129-2-3p, mmu-miR-129-5p, mmu-miR-1896, mmu-miR-205-5p, mmu-miR-3064-5p, mmu-miR-3066-5p, mmu-miR-3085-3p, mmu-miR-3087-3p, mmu-miR-3110-5p, mmu-miR-329-3p, mmu-miR-335-3p, mmu-miR-345-3p, mmu-miR-3470b, mmu-miR-362-3p, mmu-miR-380-5p, mmu-miR-466f-3p, mmu-miR-466q, mmu-miR-467f, mmu-miR-5125, mmu-miR-669c-3p, mmu-miR-694, mmu-miR-712-5p, mmu-miR-874-3p
